GO term: positive regulation of relaxation of cardiac muscle
Species: Canis lupus familiaris
Database: Gene Ontology annotations
Description: Any process that activates or increases the frequency, rate or extent of relaxation of cardiac muscle.
Identifier: GO:1901899
Synonyms: up regulation of relaxation of cardiac muscle; up-regulation of relaxation of cardiac muscle; upregulation of relaxation of cardiac muscle
Parent terms: is a positive regulation of relaxation of muscle; is a regulation of relaxation of cardiac muscle
Regulates: positively regulates relaxation of cardiac muscle
Aspect: biological process
Evidence codes: IEA electronic annotation

Genes annotated directly (1):
- HRC (histidine rich calcium binding protein): involved in, IEA
